# Hearing Loss

Organism: Mus musculus
Source: miEAA, miRWalk Diseases mature

microRNAs (1):
mmu-miR-96-5p
